Organism: Homo sapiens
Source: miEAA, NPInter mature

microRNAs (2):
- hsa-miR-204-3p
- hsa-miR-211-3p

microRNA set: NONHSAG043299
